HOXA4 (homeobox A4) (part 1 of 2)
Homo sapiens, GTRD 20.06

Method: at least one ChIP-seq meta-cluster of the factor in the promoter, -1000 to +100 bp from the transcription start site

Bound genes (3723):
A2M-AS1 AAAS AAGAB AANAT AAR2 AARS2 AARSD1 AASDH AATF ABCA17P ABCA3 ABCB10 ABCB8 ABCC11 ABCC2 ABCC3 ABCC5 ABHD10 ABHD11 ABHD14B ABHD17B ABHD2 ABHD5 ABL1 ABL2
ABR ABT1 AC002470.1 AC004771.3 AC004771.4 AC005280.1 AC005342.1 AC005696.1 AC005908.2 AC007405.3 AC007881.3 AC008686.1 AC008735.1 AC008897.2 AC009133.2 AC009133.4 AC009560.1 AC009961.1 AC010336.1 AC010735.2 AC010761.2 AC010761.6 AC010976.1 AC010997.5 AC012313.9
AC013565.3 AC015712.1 AC015795.1 AC015849.2 AC016257.1 AC016738.1 AC016773.1 AC017083.1 AC020910.5 AC023794.6 AC024267.6 AC024651.2 AC026191.1 AC027307.1 AC064801.1 AC068389.2 AC068724.1 AC073263.2 AC073314.1 AC073508.3 AC074032.1 AC074044.1 AC078846.1 AC079949.1 AC079949.2
AC080013.5 AC083880.1 AC084018.1 AC090360.1 AC091133.3 AC092675.1 AC093248.1 AC093249.2 AC093512.1 AC093523.1 AC093904.1 AC099343.2 AC100778.3 AC100793.2 AC103591.3 AC103952.1 AC106795.3 AC110285.6 AC112907.1 AC114803.1 AC119427.1 AC121338.2 AC127002.2 AC130343.2 AC132872.1
AC134349.1 AC135048.3 AC135178.4 AC137630.3 AC138207.4 AC145285.3 AC145285.6 AC243585.2 AC245014.1 ACAD10 ACAD11 ACADVL ACAP3 ACAT2 ACOT8 ACOX3 ACP1 ACP2 ACP3 ACSL1 ACTG1 ACTL6A ACTMAP ACTN3 ACTR1B
ACTR8 ACVR2B ACY1 ACYP1 ACYP2 AD000671.3 ADAM15 ADAMTS15 ADAMTS19 ADAMTS9 ADAMTSL4 ADAMTSL5 ADAP1 ADAT3 ADCY3 ADD3 ADGRB3 ADGRL1-AS1 ADHFE1 ADISSP ADPRS ADSL ADSS1 AF129075.2 AFAP1L1
AFMID AGA AGAP3 AGBL2 AGFG2 AGK AGK-DT AGPAT3 AGPAT5 AHCTF1 AHCYL1 AHDC1 AIMP2 AIRIM AK6 AKAP8 AKAP8L AKAP9 AKT1S1 AKT2 AKT3 AL021878.2 AL022313.2 AL023803.3 AL023806.1
AL034428.1 AL049597.2 AL109811.4 AL121929.1 AL136982.7 AL139412.1 AL139424.1 AL157904.1 AL158152.2 AL160291.1 AL161937.1 AL353708.1 AL353771.1 AL353801.3 AL354707.1 AL355870.1 AL356019.1 AL357033.3 AL359397.1 AL359711.2 AL360012.1 AL365295.1 AL392046.1 AL392172.1 AL449266.1
AL451085.1 AL513314.1 AL513320.1 ALDH1A3 ALDH6A1 ALDOA ALDOC ALG10 ALG2 ALG5 ALKBH2 ALKBH5 ALKBH6 ALOX12B ALYREF AMACR AMBRA1 AMD1 AMDHD1 AMN AMN1 AMN1-AS1 ANAPC11 ANAPC5 ANKHD1
ANKHD1-DT ANKHD1-EIF4EBP3 ANKRA2 ANKRD11 ANKRD13A ANKRD16 ANKRD17 ANKRD19P ANKRD24 ANKRD40CL ANKRD54 ANKRD55-AS1 ANKRD63 ANKRD9 ANLN ANO10 ANP32A ANXA4 AOPEP AP000431.2 AP000781.1 AP001107.5 AP001178.1 AP001437.1 AP005329.3
AP1AR AP1B1 AP2B1 AP3D1 AP3S2 AP5S1 APBB3 APC APEH APH1A APMAP APOBEC3D APRT APTR APTX AQP6 AQR ARAP1 AREG ARFGEF2 ARFIP1 ARHGAP18 ARHGAP21 ARHGAP26 ARHGAP42
ARHGEF3 ARHGEF38 ARHGEF39 ARHGEF7 ARID1A ARID2 ARID4A ARID4B ARL1 ARL6IP1 ARL6IP4 ARL8B ARMC10 ARMC2 ARMC8 ARMH3 ARMH4 ARPC5L ARRB1 ARRDC2 ARRDC4 ARVCF ASAH2B ASB13 ASB15-AS1
ASB16-AS1 ASB6 ASB7 ASB9 ASF1B ASIC1 ASL ASNS ASPH ASPHD2 ATAD2B ATAD3B ATAT1 ATF3 ATF6-DT ATF7IP ATG10 ATG101 ATG13 ATG16L2 ATG4C ATG5 ATIC ATM ATN1
ATP10B ATP11B ATP13A3 ATP1A1-AS1 ATP2B1 ATP5F1A ATP5MC1 ATP6AP2 ATP6V0A1 ATP6V0C ATP6V1B2 ATP6V1D ATP8B1 ATP8B3 ATPAF1 ATR ATXN2L ATXN7L3 AURKA AURKB B2M B3GLCT B4GALNT1 B4GALT2 B4GALT7
B9D1 BACE1 BAG6 BAIAP3 BAK1 BANF1 BANP BARHL1 BATF3 BAZ1B BBC3 BBS12 BBS2 BBS4 BBS9 BCAN-AS2 BCAS3 BCAT1 BCAT2 BCCIP BCDIN3D-AS1 BCKDHB BCL2L13 BCL2L2 BCL2L2-PABPN1
BCL7B BCL7C BCLAF1 BCO1 BDH2 BDKRB1 BDNF BDNF-AS BECN1 BEND6 BEST3 BET1 BET1L BICD1 BLM BLOC1S2 BLOC1S4 BLVRA BLVRB BLZF1 BMAL1 BMP7 BMS1 BNIP2 BNIP3L
BOD1L1 BORCS5 BORCS7 BPGM BRAP BRCA1 BRF1 BRI3 BRI3BP BRIX1 BRPF1 BRPF3 BRSK1 BSDC1 BSN BTBD2 BTBD3 BTBD6 BTD BTG1 BTN2A1 BTN2A2 BTNL12P BTRC BUD13-DT
BUD31 BX284668.6 BZW1 C10orf143 C10orf88 C11orf71 C12orf74 C12orf75 C12orf76 C16orf46 C16orf95 C16orf95-DT C17orf58 C17orf75 C18orf32 C19orf38 C19orf44 C19orf47 C19orf48P C19orf53 C19orf73 C1D C1GALT1C1L C1orf198 C1orf21
C1orf21-DT C1orf53 C1QL4 C21orf58 C21orf91 C2orf42 C2orf92 C3orf38 C4orf33 C5orf15 C6orf132 C6orf89 C7orf25 C7orf57 C8G C9orf78 C9orf85 CA11 CA13 CA5B CA5BP1 CABP1 CABP1-DT CACNA1G CACNB3
CALB1 CALM1 CALR3 CAMK1 CAMK2D CAMKK2 CAMTA2 CANX CAPRIN1 CAPS2 CAPZA2 CAPZB CARD8 CARS2 CASKIN2 CASP2 CAST CASTOR3P CASZ1 CAV2 CBFA2T2 CBFB CBLC CBLN3 CBR1
CBX2 CBX3 CBX4 CBX5 CC2D1B CCAR2 CCDC12 CCDC121 CCDC124 CCDC125 CCDC126 CCDC15 CCDC157 CCDC163 CCDC191 CCDC194 CCDC32 CCDC38 CCDC42 CCDC61 CCDC71 CCDC88B CCDC90B CCDC93 CCHCR1
CCM2 CCNB1 CCND3 CCNDBP1 CCNE2 CCNF CCNI CCNJL CCSER1 CCT2 CCT4 CCT6A CCT8 CD164 CD320 CD47 CD55 CD83 CD99P1 CDA CDC123 CDC14B CDC25C CDC42 CDC42SE1
CDC50A CDC6 CDC73 CDCA3 CDCA5 CDCA7L CDCA8 CDH1 CDH13-AS2 CDH24 CDIN1 CDIPT CDIPTOSP CDK11A CDK11B CDK12 CDK18 CDK2AP1 CDK2AP2 CDK5RAP1 CDK5RAP3 CDKL1 CDKL3 CDKN1B CDKN2C
CDKN3 CDON CDR2 CEBPZ CELF6 CENPBD1P CENPF CENPH CENPN CENPQ CENPS CENPS-CORT CENPT CEP120 CEP126 CEP350 CEP41 CEP44 CEP57 CEP78 CEP85 CERS5 CERT1 CES2 CETN2
CETN3 CETN3-AS1 CFAP184 CFAP20DC CFAP298 CFAP298-TCP10L CFAP418 CFAP43 CFAP65-AS1 CFAP68 CFAP73 CGGBP1 CGRRF1 CHAC1 CHAF1A CHCHD6 CHD1 CHD6 CHD8 CHD9 CHD9NB CHDH CHLSN CHM CHML
CHMP2A CHMP7 CHRAC1 CHRM1-AS1 CHST12 CHTF8 CIAO2B CIB2 CIC CIDECP1 CIMIP5 CIMIP6 CIP2A CISD2 CISD3 CKAP2L CKAP5 CKB CKS1B CKS2 CLCC1 CLCN3 CLDN12 CLDN16 CLHC1
CLIC1 CLIC4 CLINT1 CLIP1 CLIP2 CLK1 CLK3 CLMP CLNS1A CLPB CLPSL2 CLTC CLUH CLYBL CMC2 CMTM7 CMTR2 CNBD2 CNGA1 CNNM3 CNOT10 CNOT11 CNOT12 CNOT2 CNOT3
CNOT6 CNOT7 CNOT9 CNPY2 CNR1 CNTNAP2 CNTROB COA4 COG2 COIL COL4A3 COL4A4 COL8A2 COMMD1 COMMD4 COMMD9 COPA COPE COPRS COPS4 COPS6 COPS7A COQ10A COQ4 COQ6
CORO2A CORO6 CORO7 CORO7-PAM16 COX14 COX17 COX19 COX6C COX7A2 COX7B COX7C COX8A COXFA4L3 CPAMD8 CPAP CPD CPEB3 CPEB4 CPNE7 CPNE8 CPSF2 CPSF7 CRACD CRACR2A CRB3
CRBN CREB3L4 CREBL2 CREBRF CRELD2 CREM CRIP2 CRKL CROCCP2 CROT CRTC1 CRTC3-AS1 CRY2 CRYBG1 CRYBG2 CRYM CSDE1 CSK CSNK1D CSNK1G1 CSTB CSTF1 CSTPP1 CTCF CTDSP2
CTH CTNNA1 CTNNBIP1 CTNNBL1 CTSH CTU2 CUEDC1 CUL4A CUL5 CWC15 CWC22 CWC27 CXCL16 CYB561A3 CYB561D1 CYB561D2 CYB5B CYBA CYBC1 CYP2B6 CYP2E1 CYP2R1 CYP51A1 CYP51A1-AS1 CYTH1
DACT3 DACT3-AS1 DAGLA DARS1-AS1 DAZAP2 DBIL5P DBN1 DBNL DBP DBT DCAF15 DCAF16 DCAF4 DCAF7 DCAKD DCBLD1 DCLRE1C DCP1A DCP1B DCTN1 DCTN3 DCTN4 DCTN6 DCTN6-DT DCUN1D2
DCUN1D4 DCXR DCXR-DT DDA1 DDHD1 DDX18 DDX19B DDX39A DDX41 DDX49 DDX51 DDX54 DDX55 DDX60L DEAF1 DEDD DEDD2 DEGS2 DELE1 DENND1A DENND4A DENND5B-AS1 DEPDC1B DEPDC7 DERA
DERL2 DERL3 DET1 DGCR8 DGLUCY DHCR7 DHCR7-DT DHDDS DHDH DHODH DHRS4-AS1 DHX30 DHX34 DHX35 DHX37 DHX40 DIABLO DIAPH1 DIAPH1-AS1 DIAPH3 DIP2B DIRAS2 DIS3 DIXDC1 DKK1
DKK3 DLD DLG4 DLGAP4 DLGAP5 DMAC2 DMAC2L DMAP1 DMTF1 DMTF1-AS1 DMWD DMXL1 DMXL2 DNAAF10 DNAAF19 DNAH2 DNAH6 DNAI4 DNAI7 DNAJA3 DNAJA4-DT DNAJB1 DNAJB13 DNAJB14 DNAJB4
DNAJB9 DNAJC17 DNAJC19 DNAJC21 DNAJC28 DNAJC6 DNAJC9-AS1 DNASE2 DNLZ DNM1 DNM1L DNM2 DNMT1 DNMT3A DOCK4 DOCK8 DOLK DOLPP1 DPCD DPF3 DPH7 DPM3 DPP8 DPY19L1 DPY19L4
DPY30 DPYSL2 DRC12 DRC3 DST DSTYK DTL DTNB DTWD1 DUS1L DUS2 DUS3L DUSP19 DUSP22 DUSP23 DUT DVL2 DXO DYNC2I1 DYNLT1 DYRK2 DYRK3 DYRK3-AS1 DZIP3 E2F2
E2F3 EAPP EBAG9 ECHDC1 ECHDC2 ECI2 ECSIT EDF1 EEA1 EEF1D EEF1G EEPD1 EFEMP2 EFHD1 EFNA4 EFNA4-EFNA3 EFR3B EFTUD2 EGR1 EHBP1 EHD4 EHMT2 EI24 EIF1 EIF1AD
EIF2AK3-DT EIF2AK4 EIF2D EIF2S1 EIF3B EIF3D EIF3E EIF3H EIF3J-DT EIF3M EIF4A1 EIF4ENIF1 ELK4 ELMO3 ELMOD3 ELOC EMC1 EMC1-AS1 EMC3 EMC4 EME1 EML2 EML4 EML6 EMSY
EMSY-DT ENAH ENHO ENO2 ENO3 ENSA ENSG00000004866 ENSG00000111850 ENSG00000120709 ENSG00000124593 ENSG00000130703 ENSG00000133961 ENSG00000141858 ENSG00000141979 ENSG00000144785 ENSG00000145979 ENSG00000151327 ENSG00000158169 ENSG00000166272 ENSG00000170919 ENSG00000171570 ENSG00000173366 ENSG00000176700 ENSG00000180071 ENSG00000180385
ENSG00000181222 ENSG00000182057 ENSG00000184220 ENSG00000186301 ENSG00000186854 ENSG00000188223 ENSG00000196096 ENSG00000196295 ENSG00000196605 ENSG00000196826 ENSG00000197099 ENSG00000197912 ENSG00000198106 ENSG00000198948 ENSG00000203546 ENSG00000203706 ENSG00000204060 ENSG00000204860 ENSG00000206828 ENSG00000215154 ENSG00000215447 ENSG00000216775 ENSG00000220347 ENSG00000223797 ENSG00000224311
ENSG00000224321 ENSG00000224467 ENSG00000224786 ENSG00000225138 ENSG00000225760 ENSG00000226419 ENSG00000226445 ENSG00000226472 ENSG00000226856 ENSG00000226944 ENSG00000227110 ENSG00000227702 ENSG00000227775 ENSG00000228015 ENSG00000228481 ENSG00000228624 ENSG00000228801 ENSG00000229048 ENSG00000229539 ENSG00000229582 ENSG00000229947 ENSG00000230500 ENSG00000230530 ENSG00000231170 ENSG00000231304
ENSG00000231441 ENSG00000231770 ENSG00000231840 ENSG00000231920 ENSG00000231991 ENSG00000232104 ENSG00000232504 ENSG00000233058 ENSG00000233246 ENSG00000233806 ENSG00000234076 ENSG00000234494 ENSG00000234509 ENSG00000235013 ENSG00000235237 ENSG00000235944 ENSG00000236307 ENSG00000237298 ENSG00000237352 ENSG00000242242 ENSG00000242797 ENSG00000243024 ENSG00000244513 ENSG00000244560 ENSG00000244573
ENSG00000244619 ENSG00000244668 ENSG00000245059 ENSG00000245322 ENSG00000245526 ENSG00000245552 ENSG00000245904 ENSG00000246334 ENSG00000246982 ENSG00000247570 ENSG00000248101 ENSG00000249240 ENSG00000249421 ENSG00000249494 ENSG00000249572 ENSG00000249773 ENSG00000249898 ENSG00000250222 ENSG00000250522 ENSG00000250705 ENSG00000250938 ENSG00000251209 ENSG00000251461 ENSG00000251680 ENSG00000253390
ENSG00000253603 ENSG00000253669 ENSG00000253695 ENSG00000254333 ENSG00000254483 ENSG00000254699 ENSG00000254732 ENSG00000254779 ENSG00000254854 ENSG00000254929 ENSG00000255234 ENSG00000255254 ENSG00000255339 ENSG00000255439 ENSG00000255508 ENSG00000255663 ENSG00000255992 ENSG00000256030 ENSG00000256100 ENSG00000256591 ENSG00000256632 ENSG00000256861 ENSG00000257155 ENSG00000257379 ENSG00000257433
ENSG00000257800 ENSG00000257808 ENSG00000258404 ENSG00000258529 ENSG00000258658 ENSG00000258677 ENSG00000258704 ENSG00000258957 ENSG00000259316 ENSG00000259347 ENSG00000259522 ENSG00000260018 ENSG00000260148 ENSG00000260156 ENSG00000260282 ENSG00000260342 ENSG00000260526 ENSG00000260537 ENSG00000260641 ENSG00000260669 ENSG00000260899 ENSG00000261002 ENSG00000261071 ENSG00000261130 ENSG00000261227
ENSG00000261427 ENSG00000261431 ENSG00000261514 ENSG00000261717 ENSG00000263212 ENSG00000263585 ENSG00000263884 ENSG00000264070 ENSG00000264187 ENSG00000265342 ENSG00000267059 ENSG00000267239 ENSG00000267396 ENSG00000268400 ENSG00000268790 ENSG00000268870 ENSG00000269921 ENSG00000269961 ENSG00000270316 ENSG00000270562 ENSG00000270607 ENSG00000270982 ENSG00000271040 ENSG00000271099 ENSG00000271119
ENSG00000271443 ENSG00000271741 ENSG00000272081 ENSG00000272145 ENSG00000272205 ENSG00000272459 ENSG00000272523 ENSG00000272734 ENSG00000272994 ENSG00000273004 ENSG00000273025 ENSG00000273184 ENSG00000273189 ENSG00000273217 ENSG00000273299 ENSG00000273345 ENSG00000273432 ENSG00000273596 ENSG00000273654 ENSG00000274760 ENSG00000275130 ENSG00000275359 ENSG00000275646 ENSG00000276185 ENSG00000277524
ENSG00000277599 ENSG00000278050 ENSG00000278144 ENSG00000279283 ENSG00000279329 ENSG00000279407 ENSG00000279584 ENSG00000279605 ENSG00000279613 ENSG00000279708 ENSG00000279809 ENSG00000279840 ENSG00000279865 ENSG00000279983 ENSG00000279988 ENSG00000280132 ENSG00000280177 ENSG00000280187 ENSG00000280331 ENSG00000280414 ENSG00000280426 ENSG00000280530 ENSG00000280607 ENSG00000280893 ENSG00000281348
ENSG00000282682 ENSG00000283549 ENSG00000283635 ENTPD1-AS1 ENTPD2 ENTPD4 ENTREP3 EOGT EOLA1 EOLA1-DT EOLA2 EOLA2-DT EP300 EPB41 EPB41L4A EPB41L4B EPDR1 EPHA1 EPHA10 EPHB4 EPM2A-DT EPM2AIP1 EPOR EPRS1 EPS15L1
EPS8L2 ERAL1 ERBIN ERCC3 ERCC5 ERCC6L ERI2 ERLIN1 ERMP1 ESAM ESPL1 ESS2 ESYT1 ESYT2 ETFBKMT ETFRF1 ETNK1 ETNK1-DT ETV2 EVA1A-AS EVI5L EXD2 EXO1 EXOC1 EXOC4
EXOC6B EXOC8 EXOSC3 EXOSC6 EXOSC7 EXOSC8 EXTL3 EZH1 EZH2 EZR FABP5P3 FADS2 FAF1 FAM110A FAM120AOS FAM13A FAM149A FAM161B FAM162A FAM171B FAM185A FAM187A FAM193A FAM193B FAM204A
FAM216A FAM217B FAM220A FAM222A FAM222B FAM227B FAM228B FAM234A FAM234B FAM32A FAM43A FAM47E FAM47E-STBD1 FAM66B FAM76A FAM76B FAM81A FAM89A FAN1 FANCD2 FANCE FANCI FAR2-AS1 FASTKD4 FAU
FBF1 FBH1 FBRS FBXL13 FBXL16 FBXL6 FBXO24 FBXO30 FBXO31 FBXO33 FBXO34 FBXO34-AS1 FBXO4 FBXO41 FBXO45 FBXO6 FBXO8 FBXW5 FBXW7 FBXW8 FBXW9 FCHO1 FCHO2 FCSK FDPS
FDX1 FDXACB1 FEM1B FEN1 FER FERRY3 FGD4 FGD6 FGF18 FGFR1 FGFR2 FHAD1 FHIT FHOD1 FIRRM FIS1 FITM2 FKBP11 FKBP14 FKBP3 FKBP4 FKBPL FLAD1 FLCN FLJ33534
FLNA FLT3LG FLVCR1 FLVCR1-DT FMNL3 FMO4 FN3K FNIP1 FO704657.1 FOS FOSB FOSL1 FOXA1 FOXA3 FOXJ1 FOXN3 FOXP1 FRAT1 FRAT2 FRG1HP FRMD4B FRMD6-AS1 FRRS1 FRS2 FRS3
FSD1L FSIP1 FSTL3 FTO FUCA2 FXN FXR2 FXYD5 FYN FYRD1 FZR1 G3BP2 GAK GALNT10 GALNT11 GARS1 GATAD1 GATAD2A GATD1 GBF1 GBX1 GCAT GCAWKR GCC1 GCC2-AS1
GCDH GCFC2 GCHFR GDF9 GEMIN2 GEMIN4 GEMIN6 GEMIN7 GFI1B GFM1 GFM2 GFY GGACT GGPS1 GHDC GID8 GINS1 GINS2 GINS4 GIPC1 GIRGL GIT2 GJB3 GLCCI1 GLDN
GLI1 GLIPR1L2 GLOD4 GLT8D1 GLT8D2 GLUD1 GLYCTK GMCL1 GMEB1 GMNN GMPPB GNAI2 GNAL GNL2 GOLPH3 GOLT1B GON7 GORAB GORAB-AS1 GOSR1 GOT1 GOT1-DT GPATCH3 GPHRA GPN1
GPN3 GPR108 GPR135 GPR158 GPR176 GPR180 GPR199P GPR3 GPR37 GPR63 GPR68 GRAMD1A GRAMD2B GRB2 GRIK4 GRK4 GRPEL2 GSDMD GSTA4 GSTCD GSTO1 GTF2B GTF2H4 GTF2IRD1P1 GTPBP3
GTPBP8 GTSE1 GTSE1-DT GUCA2A GUF1 GUSB GVQW3 GYG1 H2AC25 H2AZ1 H2BC26 H3C11 H3C9P H3P42 H6PD HACD3 HACE1 HACL1 HACL2 HADH HARBI1 HASPIN HAUS2 HAUS4 HAUS5
HAUS5-DT HBS1L HCFC1R1 HCFC2 HCN3 HDAC10 HDAC2 HDAC4 HDAC4-AS1 HDAC5 HDGF HDIP1 HDLBP HECA HECTD1 HECTD4 HECW2-AS1 HEG1 HELB HELLS HEMK2 HENMT1 HEPH HERC1 HES4
HEXD HEYL HGFAC HGSNAT HIF1A-AS3 HIF1AN HIGD2B HIKESHI HILPDA HILPDA-AS1 HIPK1 HIPK1-AS1 HLCS HLTF HM13 HMCES HMG20A HMGB3P22 HMGCL HMGCR HMGXB4 HNRNPA1 HNRNPA2B1 HNRNPAB HNRNPC
HNRNPL HNRNPR HOMEZ HOXA10-HOXA9 HOXB9 HOXC-AS2 HOXC6 HROB HS3ST3B1 HSBP1 HSD17B1-AS1 HSD17B6 HSF2BP HSPA9 HTD2 HTR5A HTT HTT-AS HUNK HUS1 HYAL2 HYCC1 HYCC2 IARS1 ICE1
IDH3A IDI1 IER5 IFFO2 IFI30 IFITM3 IFT172 IFT52 IFT54 IFT56 IFT81 IFTAP IGF2BP1 IGF2BP2-AS1 IGHMBP2 IGLV1-47 IGSF23 IK IL17RB IL17RD IL1RAP IL20RA IL34 IL5 ILF2
ILF3 ILF3-DT IMPA1 IMPDH2 INAFM1 ING2 ING5 INIP INO80 INPP5B INTS12 INTS15 INTS2 INTS4 INTS6 INTS6-AS1 INTS7 IPO4 IQCH IQUB IRAK2 IRF2 IRF2BP1 IRF8 IRGQ
ISG15 ISG20L2 ISL2 ISY1 ISY1-RAB43 ITFG2-AS1 ITGAE ITGB1 ITGB1-DT ITGB5 ITPKA ITPR2 ITPRIPL2 IWS1 JAGN1 JAK2 JKAMP JMJD1C JMJD4 JMY JOSD2 JPT1 JUP KANK1 KANSL1
KANSL3 KAT14 KAT2B KAT5 KAT6B KATNB1 KATNBL1 KAZALD1 KBTBD2 KBTBD4 KCNAB2 KCNIP2 KCNN1 KCNQ1OT1 KCNQ4 KCNV1 KCTD1 KCTD15 KCTD16 KCTD2 KCTD21 KCTD7 KDM3B KDM4D KDM7A
